TBP-class protein binding
Homo sapiens, Harmonizome dataset GO Molecular Function Annotations 2023

Interacting selectively and non-covalently with a member of the class of TATA-binding proteins (TBP), including any of the TBP-related factors (TRFs). (Gene Ontology, GO_0017025)

Link: http://amigo.geneontology.org/amigo/term/GO:0017025
Set type: molecular function
Association: gene-molecular function associations from curated gene annotations
Measurement: association by literature curation

Genes (19):
- TAF1 (TATA-box binding protein associated factor 1)
- TAF11 (TATA-box binding protein associated factor 11)
- DRAP1 (DR1 associated protein 1)
- TAF13 (TATA-box binding protein associated factor 13)
- ESR1 (estrogen receptor 1)
- DR1 (down-regulator of transcription 1)
- GTF2A1 (general transcription factor IIA subunit 1)
- RUVBL1 (RuvB like AAA ATPase 1)
- RUVBL2 (RuvB like AAA ATPase 2)
- THRA (thyroid hormone receptor alpha)
- HHEX (hematopoietically expressed homeobox)
- GTF2B (general transcription factor IIB)
- TAF1L (TATA-box binding protein associated factor 1 like)
- ZFP36L2 (ZFP36 like 2 zinc finger CCCH-type)
- GTF2A2 (general transcription factor IIA subunit 2)
- TAF12 (TATA-box binding protein associated factor 12)
- YEATS2 (YEATS domain containing 2)
- AHR (aryl hydrocarbon receptor)
- TAF1B (TATA-box binding protein associated factor, RNA polymerase I subunit B)
